Organism: Danio rerio
Source: ZFIN single-gene phenotypes, by affected structure or process
Aspect: biological process

Genes whose perturbation gives this phenotype (1):
- ift56 (intraflagellar transport 56): (disrupted) AB + MO2-ift56 ZDB-PUB-120702-38; (disrupted) AB + MO1-ift56 ZDB-PUB-120702-38

Phenotype: regulation of cilium beat frequency
Any process that modulates the frequency of cilium movement, the directed, self-propelled movement of a cilium.
Identifier: GO:0003356
Synonyms: regulation of microtubule-based flagellum beat frequency
Parent terms: is a regulation of cilium movement
